WEE1
Homo sapiens, Harmonizome dataset Kinase Library Tyrosine Kinome Atlas

WEE1 G2 checkpoint kinase. This gene encodes a nuclear protein, which is a tyrosine kinase belonging to the Ser/Thr family of protein kinases. This protein catalyzes the inhibitory tyrosine phosphorylation of CDC2/cyclin B kinase, and appears to coordinate the transition between DNA replication and mitosis by protecting the nucleus from cytoplasmically activated CDC2 kinase. [provided by RefSeq, Jul 2008] (NCBI Entrez Gene Database, 7465)

Set type: kinase
Association: substrate-kinase associations from high-thorughput and low-thoroughput phosphoproteomics data
Measurement: protein expression by mass spectrometry

Genes (100):
- BCS1L (BCS1 ubiquinol-cytochrome c reductase complex chaperone)
- PINK1 (PTEN induced kinase 1)
- SMG8 (SMG8 nonsense mediated mRNA decay factor)
- FBXO11 (F-box protein 11)
- EGR1 (early growth response 1)
- SPANXN2 (SPANX family member N2)
- NDUFS6 (NADH:ubiquinone oxidoreductase subunit S6)
- WWP2 (WW domain containing E3 ubiquitin protein ligase 2)
- TNNI3 (troponin I3, cardiac type)
- GTF2F2 (general transcription factor IIF subunit 2)
- TMEM132A (transmembrane protein 132A)
- PSMD11 (proteasome 26S subunit, non-ATPase 11)
- RPL36AL (ribosomal protein L36a like)
- LRPPRC (leucine rich pentatricopeptide repeat containing)
- ZFPL1 (zinc finger protein like 1)
- MIS18BP1 (MIS18 binding protein 1)
- JARID2 (jumonji and AT-rich interaction domain containing 2)
- ITGB2 (integrin subunit beta 2)
- ADAM15 (ADAM metallopeptidase domain 15)
- HPSE (heparanase)
- BUD23 (BUD23 rRNA methyltransferase and ribosome maturation factor)
- PHF6 (PHD finger protein 6)
- NDUFB10 (NADH:ubiquinone oxidoreductase subunit B10)
- ANPEP (alanyl aminopeptidase, membrane)
- RDX (radixin)
- FKBP8 (FKBP prolyl isomerase 8)
- LYST (lysosomal trafficking regulator)
- PEX1 (peroxisomal biogenesis factor 1)
- MERTK (MER proto-oncogene, tyrosine kinase)
- LHX3 (LIM homeobox 3)
- SNAP23 (synaptosome associated protein 23)
- SNU13 (small nuclear ribonucleoprotein 13)
- PRMT3 (protein arginine methyltransferase 3)
- MMP14 (matrix metallopeptidase 14)
- CDKN1B (cyclin dependent kinase inhibitor 1B)
- PFKM (phosphofructokinase, muscle)
- AIFM2 (AIF family member 2, ferroptosis suppressor)
- INTS12 (integrator complex subunit 12)
- TBC1D3C (TBC1 domain family member 3C)
- CNP (2',3'-cyclic nucleotide 3' phosphodiesterase)
- YBX3 (Y-box binding protein 3)
- PRKAA2 (protein kinase AMP-activated catalytic subunit alpha 2)
- MYD88 (MYD88 innate immune signal transduction adaptor)
- ST20-MTHFS (ST20-MTHFS readthrough)
- MTHFS (methenyltetrahydrofolate synthetase)
- ZC3HAV1 (zinc finger CCCH-type containing, antiviral 1)
- TRA2A (transformer 2 alpha homolog)
- PLD2 (phospholipase D2)
- SARM1 (sterile alpha and TIR motif containing 1)
- GPATCH8 (G-patch domain containing 8)
- ITSN1 (intersectin 1)
- KIF26A (kinesin family member 26A)
- AURKA (aurora kinase A)
- SRSF10 (serine and arginine rich splicing factor 10)
- CCT8 (chaperonin containing TCP1 subunit 8)
- THRB (thyroid hormone receptor beta)
- TAOK3 (TAO kinase 3)
- GULP1 (GULP PTB domain containing engulfment adaptor 1)
- CSNK2A2 (casein kinase 2 alpha 2)
- AHCY (adenosylhomocysteinase)
- FLI1 (Fli-1 proto-oncogene, ETS transcription factor)
- KIF20A (kinesin family member 20A)
- PADI2 (peptidyl arginine deiminase 2)
- RFTN1 (raftlin, lipid raft linker 1)
- GOPC (golgi associated PDZ and coiled-coil motif containing)
- CD37 (CD37 molecule)
- POLR1G (RNA polymerase I subunit G)
- KLHDC3 (kelch domain containing 3)
- POLR2E (RNA polymerase II, I and III subunit E)
- GRIN1 (glutamate ionotropic receptor NMDA type subunit 1)
- FBP1 (fructose-bisphosphatase 1)
- SLA (Src like adaptor)
- LMBR1 (limb development membrane protein 1)
- AHSA1 (activator of HSP90 ATPase activity 1)
- UBE2E2 (ubiquitin conjugating enzyme E2 E2)
- UBE2E3 (ubiquitin conjugating enzyme E2 E3)
- UBE2E1 (ubiquitin conjugating enzyme E2 E1)
- IRF1 (interferon regulatory factor 1)
- CHST4 (carbohydrate sulfotransferase 4)
- RBM25 (RNA binding motif protein 25)
- PCYOX1 (prenylcysteine oxidase 1)
- ITGB5 (integrin subunit beta 5)
- SRP14 (signal recognition particle 14)
- VHL (von Hippel-Lindau tumor suppressor)
- NAGK (N-acetylglucosamine kinase)
- CD274 (CD274 molecule)
- EIF2AK3 (eukaryotic translation initiation factor 2 alpha kinase 3)
- EEF1B2 (eukaryotic translation elongation factor 1 beta 2)
- ANXA8L1 (annexin A8 like 1)
- ANXA8 (annexin A8)
- TENT4A (terminal nucleotidyltransferase 4A)
- SSTR2 (somatostatin receptor 2)
- MTHFD1L (methylenetetrahydrofolate dehydrogenase (NADP+ dependent) 1 like)
- PHB2 (prohibitin 2)
- KANK2 (KN motif and ankyrin repeat domains 2)
- FCHO1 (FCH and mu domain containing endocytic adaptor 1)
- FZD2 (frizzled class receptor 2)
- ICAM1 (intercellular adhesion molecule 1)
- CEP55 (centrosomal protein 55)
- ADA (adenosine deaminase)
